positive regulation of cellular biosynthetic process (GO:0031328)
Caenorhabditis elegans, WormEnrichr library GO Biological Process GeneRIF

Set type: genes linked to the term through PubMed papers that mention both

Genes (22):
- fpn-1.1 (Solute carrier family 40 member)
- sydn-1 (Synaptic defective enhancer 1)
- med-2 (GATA-type domain-containing protein)
- med-1 (GATA-type domain-containing protein)
- tom-1 (Lethal giant larvae homologue 2 domain-containing protein;V-SNARE coiled-coil homology domain-containing protein)
- unc-13 (Phorbol ester/diacylglycerol-binding protein unc-13;Protein kinase C)
- sma-10 (Leucine-rich repeats and immunoglobulin-like domains protein sma-10)
- let-99 (Protein let-99)
- lgl-1 (Lethal giant larvae homologue 2 domain-containing protein)
- pinn-1 (Peptidyl-prolyl cis-trans isomerase)
- pros-1 (Homeobox protein prospero homolog 1)
- unc-18 (Acetylcholine regulator unc-18)
- unc-8 (Degenerin unc-8)
- blmp-1 (B lymphocyte-induced maturation protein 1 homolog)
- dsh-2 (DiSHevelled related)
- mig-5 (Segment polarity protein dishevelled homolog mig-5)
- pmk-3 (Mitogen-activated protein kinase pmk-3;mitogen-activated protein kinase)
- daf-16 (Forkhead box protein O)
- skn-1 (BZIP domain-containing protein;Protein skinhead-1)
- sma-6 (Serine/threonine-protein kinase receptor sma-6)
- dre-1 (F-box domain-containing protein;F-box protein dre-1)
- dapk-1 (Death-associated protein kinase dapk-1;non-specific serine/threonine protein kinase)
